Organism: Homo sapiens
Source: Harmonizome dataset DisGeNET Gene-Disease Associations
Set type: disease
Association: gene-disease associations curated from genetic association studies
Measurement: genetic association by data aggregation from genome-wide association and other genetic association studies

Genes (7):
CYP17A1 CYP2D6 FEZF1 GRIA1 GRIA3 GRIK2 PRL

Gene set: Hypoactive Sexual Desire Disorder
Link: https://www.disgenet.org/browser/0/1/0/C0020594
